Regulator: Rax (retina and anterior neural fold homeobox)
Species: Mus musculus
Database: RegNetwork

Targets (1):
- Alx4 (aristaless-like homeobox 4)
